Organism: Caenorhabditis elegans
Source: Alliance of Genome Resources disease annotations
Evidence codes: IEA electronic annotation

Associated genes (9):
- C36B7.2 (Protein kinase domain-containing protein): implicated via orthology, IEA based on Cdk2 (Rno)
- cbp-1 (Protein cbp-1): implicated via orthology, IEA based on Ep300 (Rno)
- cki-1 (Cyclin-dependent kinase inhibitor 1): marker via orthology, IEA based on Cdkn1b (Rno)
- cki-2 (Cyclin-dependent kinase inhibitor domain-containing protein): marker via orthology, IEA based on Cdkn1b (Rno)
- daf-4 (Cell surface receptor daf-4;Serine/threonine-protein kinase receptor;receptor protein serine/threonine kinase): implicated via orthology, IEA based on Tgfbr2 (Rno)
- ensh-1 (Fibrinogen C-terminal domain-containing protein): marker via orthology, IEA based on Angpt2 (Rno)
- let-805 (Fibronectin type-III domain-containing protein;SHOCT domain-containing protein): implicated via orthology, IEA based on FN1 (Hsa)
- ost-1 (Kazal-like domain-containing protein;SPARC): marker via orthology, IEA based on Sparc (Rno)
- unc-122 (Olfactomedin-like domain-containing protein): marker via orthology, IEA based on Myoc (Rno)

Further genes annotated to more specific terms (2):
- dgk-2 (DAGKc domain-containing protein;Diacylglycerol kinase)
- sox-4 (Sex-determining region Y protein)

Disease: membranoproliferative glomerulonephritis
Chronic glomerulonephritis characterized histologically by proliferation of MESANGIAL CELLS, increase in the MESANGIAL EXTRACELLULAR MATRIX, and a thickening of the glomerular capillary walls. This may appear as a primary disorder or secondary to other diseases including infections and autoimmune disease SYSTEMIC LUPUS ERYTHEMATOSUS. Various subtypes are classified by their abnormal ultrastructures and immune deposits. Hypocomplementemia is a characteristic feature of all types of MPGN.
Identifier: DOID:2920
Synonyms: chronic glomerulonephritis, lobular; Dense Deposit Disease; Hypocomplementemic Glomerulonephritis; lobular glomerulonephritis; Membranoproliferative Glomerulonephritis, Type I; Mesangiocapillary Glomerulonephritis
Parent terms: is a immune system disease; is a Chronic Mesangial Proliferative Glomerulonephritis
Child terms with annotated genes: nephrotic syndrome type 7 (1); hypotrichosis-lymphedema-telangiectasia-renal defect syndrome (1)
